Ventricular Outflow Obstruction
Homo sapiens, Rat Genome Database disease ontology annotations

Occlusion of the outflow tract in either the LEFT VENTRICLE or the RIGHT VENTRICLE of the heart. This may result from CONGENITAL HEART DEFECTS, predisposing heart diseases, complications of surgery, or HEART NEOPLASMS.

Identifier: DOID:9004319
Synonyms: Ventricular Outflow Obstructions
Parent terms: is a heart disease
Child terms with annotated genes: aortic valve stenosis (306); pulmonary valve stenosis (129); Right Ventricular Outflow Obstruction (1); Left Ventricular Outflow Obstruction (4)
Further genes annotated only to more specific terms: 408
Evidence codes: EXP inferred from experiment; ISO sequence orthology

Genes annotated directly (3):
- HOXB1 (homeobox B1): ISO PMID:26284287
- BAMBI (BMP and activin membrane bound inhibitor): ISO PMID:23168040
- INS (insulin): EXP from CTD PMID:8660453
